Gene set: SW1417
Species: Homo sapiens
Database: Harmonizome dataset CCLE Cell Line Gene Mutation Profiles
Set type: cell line
Association: gene-cell line associations by mutation of gene in cell line
Measurement: gene mutation by hybrid capture sequencing

Genes (53):
- NPR1 (natriuretic peptide receptor 1)
- AKAP12 (A-kinase anchoring protein 12)
- LRP6 (LDL receptor related protein 6)
- NCAM1 (neural cell adhesion molecule 1)
- ROBO1 (roundabout guidance receptor 1)
- TP63 (tumor protein p63)
- NFIA (nuclear factor I A)
- FBN1 (fibrillin 1)
- PTPRT (protein tyrosine phosphatase receptor type T)
- VEGFC (vascular endothelial growth factor C)
- PDE4DIP (phosphodiesterase 4D interacting protein)
- NSD2 (nuclear receptor binding SET domain protein 2)
- WRN (WRN RecQ like helicase)
- FN1 (fibronectin 1)
- APC (APC regulator of Wnt signaling pathway)
- TNRC6B (trinucleotide repeat containing adaptor 6B)
- BRAF (B-Raf proto-oncogene, serine/threonine kinase)
- ETV1 (ETS variant transcription factor 1)
- KLK7 (kallikrein related peptidase 7)
- PDK1 (pyruvate dehydrogenase kinase 1)
- TNIK (TRAF2 and NCK interacting kinase)
- JAK1 (Janus kinase 1)
- PAX3 (paired box 3)
- MSH3 (mutS homolog 3)
- MAPKAPK3 (MAPK activated protein kinase 3)
- CLTCL1 (clathrin heavy chain like 1)
- KAT6B (lysine acetyltransferase 6B)
- MAP3K14 (mitogen-activated protein kinase kinase kinase 14)
- LRP2 (LDL receptor related protein 2)
- ITK (IL2 inducible T cell kinase)
- PRKD3 (protein kinase D3)
- AAK1 (AP2 associated kinase 1)
- ILK (integrin linked kinase)
- TP53 (tumor protein p53)
- ITPR2 (inositol 1,4,5-trisphosphate receptor type 2)
- MAML3 (mastermind like transcriptional coactivator 3)
- NUMA1 (nuclear mitotic apparatus protein 1)
- RANBP9 (RAN binding protein 9)
- CCND3 (cyclin D3)
- PRKDC (protein kinase, DNA-activated, catalytic subunit)
- CTBP2 (C-terminal binding protein 2)
- FLI1 (Fli-1 proto-oncogene, ETS transcription factor)
- MAPK4 (mitogen-activated protein kinase 4)
- MAP2K4 (mitogen-activated protein kinase kinase 4)
- HNF1A (HNF1 homeobox A)
- AKAP9 (A-kinase anchoring protein 9)
- GRIA3 (glutamate ionotropic receptor AMPA type subunit 3)
- NR1H2 (nuclear receptor subfamily 1 group H member 2)
- KMT2C (lysine methyltransferase 2C)
- NCOA3 (nuclear receptor coactivator 3)
- SACS (sacsin molecular chaperone)
- MAP3K1 (mitogen-activated protein kinase kinase kinase 1)
- MECOM (MDS1 and EVI1 complex locus)
